BL7814 (ARHGEF11)
Homo sapiens, Harmonizome dataset NURSA Protein Complexes

Set type: protein complex
Association: protein-protein complex associations by identification of protein in complex recovered using IP-MS
Measurement: protein complex by immuno-precipitation followed by mass spectrometry

Genes (159):
FIG4, TRIM21, GCN1, PLOD3, PABPC1, CNOT10, PLEKHG4, PLOD1, DFFB, IARS1, HSPA6, CNOT11, G3BP1, SEC16A, MMACHC, RFC4, CLTC, PDHA1, KARS1, DDX3Y, LARS1, DARS1, DDX3X, CUL2, CLASP2,
RPS4Y1, EIF4A3, DDB1, PPFIBP1, ABCF1, SYNCRIP, DDX6, TOP2A, SPART, HSP90B1, H2AC8, CAPRIN1, ABHD14B, DLAT, ZNF598, PATL1, TRIM28, TANC1, CNOT9, ABCF2, ABCF3, RRM2, PCBP1, PHGDH, PCMTD1,
EDC4, TUBA3E, EEF1A1, TUBA1B, HSP90AB1, CLASP1, GIGYF2, DDIT4, NES, ARHGEF11, VAC14, TUBB, CKAP5, MOB1A, TRIM39, UBAP2L, RPS3, AHNAK, UBR4, MAGED2, SFN, PKP3, NYAP2, CCT2, SPACA1,
DNM2, CPSF7, KIF14, PDXDC1, DIAPH3, HSPA8, HSPA5, TUBB6, RPL10A, VIM, HSPA1L, DRG1, FKBP15, TUBB4B, MAP4, HNRNPA1, TUBB2A, ACTC1, HNRNPU, IQGAP1, PUM1, EEF1A2, KIF11, OXSR1, EIF2S3,
ANXA2, ARHGEF12, RAVER1, CAD, SERBP1, DDX5, NPM1, CNOT7, SEPTIN9, DDX17, EIF2S1, HSPA1B, HSPB1, DSP, CNOT3, SEPTIN2, HSPA2, MAP7, PLOD2, TRIP13, TRIM25, HSP90AA1, EIF4A1, SMC4, PRDX1,
MAP2K2, CCT3, PCBP2, PLIN2, ARHGEF2, YWHAE, EEF1D, PARP1, EPRS1, CNOT12, PFKP, MARK2, EIF4G1, RARS1, MARS1, HNRNPK, PDE7A, SPAG5, HNRNPR, CNOT1, KATNAL2, SPTBN1, C4B, RFC3, LRRC40,
RPL7A, MAPK8IP3, CNOT2, DFFA, PIKFYVE, EIF4A2, RPLP0, SCAPER, MATR3
